Organism: Rattus norvegicus
Source: miEAA, miRWalk GO mature

microRNAs (3):
rno-miR-27a-3p, rno-miR-1-3p, rno-miR-23a-3p

microRNA set: GO0031432 titin binding
